# positive regulation of calcium-mediated signaling

Organism: Caenorhabditis elegans
Source: Gene Ontology annotations
Aspect: biological process
Evidence codes: IMP mutant phenotype

Any process that activates or increases the frequency, rate or extent of calcium-mediated signaling.

Genes annotated directly (2):
- gcy-22 (Receptor-type guanylate cyclase gcy-22): involved in, IMP (occurs in ASEL; occurs in ASER) PMID:19523832
- gcy-6 (Receptor-type guanylate cyclase gcy-6): involved in, IMP (occurs in ASEL) PMID:19523832

Identifier: GO:0050850
Synonyms: positive regulation of calcium-mediated signalling; up regulation of calcium-mediated signaling; up-regulation of calcium-mediated signaling; upregulation of calcium-mediated signaling
Parent terms: is a regulation of calcium-mediated signaling; is a positive regulation of intracellular signal transduction
Regulates: positively regulates calcium-mediated signaling
